Organism: Homo sapiens
Source: miEAA, NPInter mature

microRNAs (8):
hsa-miR-98-5p, hsa-miR-4257, hsa-miR-345-5p, hsa-miR-27b-3p, hsa-miR-27a-3p, hsa-miR-1265, hsa-miR-3200-3p, hsa-miR-138-2-3p

microRNA set: PRCD
